# Syndactyly

Organism: Homo sapiens
Source: DisGeNET, curated associations
Class: Congenital Abnormality

Associated genes (8):
- HOXD13 (homeobox D13): score 0.50; CTD; 0 papers
- LRP4 (LDL receptor related protein 4): score 0.46; CTD; 1 papers
- ABL1 (ABL proto-oncogene 1, non-receptor tyrosine kinase): score 0.30; GENOMICS_ENGLAND; 1 papers
- JAG2 (jagged canonical Notch ligand 2): score 0.30; CTD; 1 papers
- TFAP2A (transcription factor AP-2 alpha): score 0.30; GENOMICS_ENGLAND; 1 papers
- FZD4 (frizzled class receptor 4): score 0.30; CTD; 1 papers
- NEDD4L (NEDD4 like E3 ubiquitin protein ligase): score 0.30; CTD; 1 papers
- CIBAR1 (CBY1 interacting BAR domain containing 1): score 0.30; CTD; 1 papers

UMLS: C0039075
